Lactobacillus crispatus ST1: curated Gene Ontology annotations
Source: UniProt-GOA
Evidence codes: ISS sequence or structural similarity

aminopeptidase activity (molecular function, GO:0004177)
- pip (Proline iminopeptidase): enables, ISS
